TNFAIP3
Homo sapiens, Harmonizome dataset Pathway Commons Protein-Protein Interactions

tumor necrosis factor, alpha-induced protein 3. This gene was identified as a gene whose expression is rapidly induced by the tumor necrosis factor (TNF). The protein encoded by this gene is a zinc finger protein and ubiqitin-editing enzyme, and has been shown to inhibit NF-kappa B activation as well as TNF-mediated apoptosis. The encoded protein, which has both ubiquitin ligase and deubiquitinase activities, is involved in the cytokine-mediated immune and inflammatory responses. Several transcript variants encoding the same protein have been found for this gene. [provided by RefSeq, Jul 2012] (NCBI Entrez Gene Database, 7128)

Link: http://www.ncbi.nlm.nih.gov/gene/7128
Set type: interacting protein
Association: protein-protein associations from low-throughput or high-throughput protein-protein interaction data
Measurement: association by data aggregation

Genes (77):
UBA52 ALDH9A1 OCLN LRRC47 SHARPIN CASP8 IKBKG MALT1 TRIM8 TICAM1 YWHAG RNH1 TRADD TRAF1 FADD IRAK1 YWHAB IRAK2 LAPTM5 TNFRSF10B TNIP3 TRAF6 PLAAT4 GIT2 NOD1
NDUFS1 IKBKB TNFRSF1A UBC WNK1 RLIM CCDC50 YWHAZ UBE2N GLDC TNIP1 HSP90AB1 BIRC3 TP53 TRAF2 RBCK1 KIF11 RNF5 KRR1 RIPK1 LAMP1 RNF31 TAX1BP1 FBXO3 PPP2R1B
IRF7 HSP90AA1 TNFSF10 TRIM3 RNF11 CNKSR2 AXIN1 RNF14 ELAVL1 YWHAH NFKB2 TBK1 TNIP2 TRIM5 CHUK TNF MCM6 YWHAE PPP6R3 BIRC2 TRIM2 NOD2 MAP3K5 IKBKE BECN1
RIPK2 ZFAND5
